Organism: Homo sapiens
Source: Human Phenotype Ontology gene annotations

Genes with this phenotype in their diseases (2):
- MKKS (MKKS centrosomal shuttling protein): McKusick-Kaufman syndrome (OMIM:236700)
- TP63 (tumor protein p63): ectrodactyly, ectodermal dysplasia, and cleft lip-palate syndrome 3 (OMIM:604292)

Phenotype: Transverse vaginal septum
Identifier: HP:0000145
Synonyms: Transverse vaginal membrane
Parent terms: is a Septate vagina
